immunodeficiency 87 and autoimmunity
Homo sapiens, GenCC gene-disease validity submissions

Identifier: MONDO:0030457

Genes (1):
- DEF6 (DEF6 guanine nucleotide exchange factor): moderate (autosomal recessive, ClinGen) PMID:16470246 PMID:17657315; strong (autosomal recessive, Labcorp Genetics (formerly Invitae)) PMID:16470246 PMID:31308374; strong (autosomal recessive, PanelApp Australia) PMID:31308374 PMID:32562707
